# potassium channel regulator activity

Organism: Homo sapiens
Source: Gene Ontology annotations
Aspect: molecular function
Evidence codes: IBA biological aspect of ancestor; IDA direct assay; IEA electronic annotation; IGI genetic interaction; IMP mutant phenotype; ISS sequence or structural similarity; NAS non-traceable author statement; TAS traceable author statement

Binds to and modulates the activity of a potassium channel.

Genes annotated directly (38):
- KCNG3 (potassium voltage-gated channel modifier subfamily G member 3): enables, IDA PMID:11852086; IDA PMID:12060745; IGI with KCNB1 (has input KCNB1) PMID:15046870; IDA PMID:19074135; 2 more
- KCNE1 (potassium voltage-gated channel subfamily E regulatory subunit 1): enables, IDA (has input KCNQ1) PMID:10400998; IDA PMID:11220365; IDA (has input KCNQ1) PMID:12522251; IDA PMID:19219384; 3 more
- KCNE2 (potassium voltage-gated channel subfamily E regulatory subunit 2): enables, IDA PMID:10219239; IDA PMID:19219384; IBA; IEA
- KCNS3 (potassium voltage-gated channel modifier subfamily S member 3): enables, TAS PMID:10484328; ISS; IBA
- KCNE3 (potassium voltage-gated channel subfamily E regulatory subunit 3): enables, IDA PMID:12954870; IBA; IEA
- SLC5A3 (solute carrier family 5 member 3): enables, IDA PMID:28793216
- KCNS1 (potassium voltage-gated channel modifier subfamily S member 1): enables, IDA PMID:10484328; TAS PMID:9305895; IBA; IEA
- AKAP9 (A-kinase anchoring protein 9): enables, IMP (has input KCNQ1) PMID:16002409; IBA
- KCNMB2 (potassium calcium-activated channel subfamily M regulatory beta subunit 2): enables, TAS PMID:10097176; IBA
- SGK1 (serum/glucocorticoid regulated kinase 1): enables, TAS PMID:20530112; IBA
- KCNG1 (potassium voltage-gated channel modifier subfamily G member 1): enables, IDA PMID:19074135; IBA; IEA
- ADRB2 (adrenoceptor beta 2): enables, IDA PMID:12297500
- KCNE4 (potassium voltage-gated channel subfamily E regulatory subunit 4): enables, IBA; IEA
- FLNA (filamin A): enables, IDA (has input KCNN2) PMID:24951510
- KCNMB3 (potassium calcium-activated channel subfamily M regulatory beta subunit 3): enables, TAS PMID:10585773; NAS PMID:10766764; NAS PMID:10792058; IBA
- DRD2 (dopamine receptor D2): enables, NAS PMID:12297500
- KCNAB1 (potassium voltage-gated channel subfamily A regulatory beta subunit 1): enables, IDA PMID:12130714; TAS PMID:7499366; IDA PMID:7890032; IBA
- CHP1 (calcineurin like EF-hand protein 1): enables, TAS PMID:8901634
- DRD4 (dopamine receptor D4): enables, NAS PMID:12297500
- YWHAE (tyrosine 3-monooxygenase/tryptophan 5-monooxygenase activation protein epsilon): enables, IDA (has input KCNH2) PMID:11953308
- KCNMB1 (potassium calcium-activated channel subfamily M regulatory beta subunit 1): enables, TAS PMID:8612769; IBA
- DPP10 (dipeptidyl peptidase like 10): enables, ISS; IBA
- KCNE5 (potassium voltage-gated channel subfamily E regulatory subunit 5): enables, IDA (has input KCNQ1; part of regulation of potassium ion transmembrane transport; occurs in voltage-gated potassium channel complex) PMID:12324418; IDA PMID:18313602; IDA (has input KCND3; part of regulation of potassium ion export across plasma membrane; occurs in voltage-gated potassium channel complex; part of regulation of ventricular cardiac muscle cell membrane repolarization; has input KCND3) PMID:21493962; IBA; 1 more
- DLG1 (discs large MAGUK scaffold protein 1): enables, NAS PMID:10779557; IDA (has input KCNA5) PMID:12970345; IEA; ISS (part of regulation of ventricular cardiac muscle cell action potential; part of membrane repolarization during ventricular cardiac muscle cell action potential) PMID:25447080
- KCNIP2 (potassium voltage-gated channel interacting protein 2): enables, IDA (has input KCND3; part of regulation of potassium ion export across plasma membrane; occurs in voltage-gated potassium channel complex; part of regulation of membrane repolarization) PMID:21493962; TAS (occurs in voltage-gated potassium channel complex; part of regulation of potassium ion export across plasma membrane; part of membrane repolarization during cardiac muscle cell action potential; has input KCND3) PMID:26016905; IBA; IEA
- ARPP19 (cAMP regulated phosphoprotein 19): enables, IDA PMID:9653196
- KCNIP1 (potassium voltage-gated channel interacting protein 1): enables, IDA PMID:10676964; IDA PMID:17187064; IBA
- DPP6 (dipeptidyl peptidase like 6): enables, IDA PMID:18364354; ISS; IBA
- KCNF1 (potassium voltage-gated channel modifier subfamily F member 1): enables, TAS PMID:9434767; ISS; IBA
- KCNG4 (potassium voltage-gated channel modifier subfamily G member 4): enables, IDA PMID:12060745; IDA PMID:19074135; IBA; IEA
- KCNV1 (potassium voltage-gated channel modifier subfamily V member 1): enables, TAS PMID:8670833; IBA
- KCNAB3 (potassium voltage-gated channel subfamily A regulatory beta subunit 3): enables, TAS PMID:9857044; IBA
- SUMO1 (small ubiquitin like modifier 1): enables, IDA PMID:19223394
- SGK3 (serum/glucocorticoid regulated kinase family member 3): enables, TAS PMID:16460280; IBA
- ABCC9 (ATP binding cassette subfamily C member 9): enables, ISS
- KCNAB2 (potassium voltage-gated channel subfamily A regulatory beta subunit 2): enables, IDA PMID:7649300; IBA
- SGK2 (serum/glucocorticoid regulated kinase 2): enables, IDA PMID:12397388; IBA
- LRRC26 (leucine rich repeat containing 26): enables, IDA PMID:20613726

Genes annotated directly: enables, IBA (4):
KCNV2 KCNB1 KCNB2 KCNMB4

Genes annotated directly: enables, ISS; IBA; IEA (5):
- AMIGO1 (adhesion molecule with Ig like domain 1)
- KCNG2 (potassium voltage-gated channel modifier subfamily G member 2)
- KCNIP3 (potassium voltage-gated channel interacting protein 3)
- KCNIP4 (potassium voltage-gated channel interacting protein 4)
- KCNS2 (potassium voltage-gated channel modifier subfamily S member 2)

Complexes and other annotated entities (2):
- ADAM23 (ADAM metallopeptidase domain 23): enables, NAS PMID:30965109
- GABA-B receptor complex: enables, IDA PMID:987231

Further genes annotated to more specific terms (19):
- RASA1 (RAS p21 protein activator 1)
- PRKACB (protein kinase cAMP-activated catalytic subunit beta)
- ANK2 (ankyrin 2)
- GNG2 (G protein subunit gamma 2)
- PRKACG (protein kinase cAMP-activated catalytic subunit gamma)
- ENSA (endosulfine alpha)
- CAV3 (caveolin 3)
- CAV1 (caveolin 1)
- FHL1 (four and a half LIM domains 1)
- NEDD4L (NEDD4 like E3 ubiquitin protein ligase)
- NEDD4 (NEDD4 E3 ubiquitin protein ligase)
- PRKACA (protein kinase cAMP-activated catalytic subunit alpha)
- AKT1 (AKT serine/threonine kinase 1)
- WWP2 (WW domain containing E3 ubiquitin protein ligase 2)
- GNB1 (G protein subunit beta 1)
- LRRC52 (leucine rich repeat containing 52)
- LRRC38 (leucine rich repeat containing 38)
- KCNK2 (potassium two pore domain channel subfamily K member 2)
- LRRC55 (leucine rich repeat containing 55)

Identifier: GO:0015459
Synonyms: potassium channel gating activity
Parent terms: is a ion channel regulator activity
Child terms with annotated genes: potassium channel inhibitor activity (12); potassium channel activator activity (11)
